GSTO2 (Homo sapiens): relations recorded in MSigDB transcription factor motif sets

GSTO2 has its expression controlled by CEBPG; ESRRA; FOXJ2.